Dry Eye Syndromes
Homo sapiens, DisGeNET, all sources

UMLS: C0013238
Class: Disease or Syndrome

Score 0.3 or more (2):
TGM1, TGFB1

Score 0.1 to 0.3 (3):
- MUC5AC (mucin 5AC, oligomeric mucus/gel-forming)
- SOD1 (superoxide dismutase 1)
- PLTP (phospholipid transfer protein)

Score below 0.1, mostly text-mined (151):
MMP9, TNF, TRPM8, IFNG, IL6, IL17A, TRPV1, NLRP3, CFTR, THBS1, BPIFA2, CA6, CRP, DNASE1, HMGB1, IL1A, IL1B, MUC1, PAX6, TRIM21, TAC1, TMSB4X, MUC16, NLRP6, ACAT1,
ADCYAP1, JAG1, ALB, AIRE, AQP5, AR, BCL2, BDNF, CASP8, SERPINH1, CD47, CES1, CLU, CCR5, CCR7, CP, CSF1R, CSF2, CTSS, ACE, DEFB4A, EGF, EGFR, ESR1, GOT2,
GPT, NR3C1, GSTP1, HCFC1, HLA-C, HLA-DRA, HLA-DRB1, HSP90AA1, HTN1, ICAM1, IGF1, IGFBP3, IL5, IL10, IL13, IL18, INS, ITGAL, ITGAM, ITGB2, KIR2DS1, KIR3DL2, LCAT, LGALS3, MPI,
MTHFR, MUC7, MYD88, OSM, P2RY2, CNTN3, POMC, PPARA, PPARG, PTGDS, PTGS2, RPS6KA1, RPS6KA2, RPS6KA3, CCL2, CCL3, CCL19, CCL21, SFTPD, SOAT1, SPRR1B, SPRR2A, RO60, SSB, ST2,
STAT3, ELOVL4, TBCE, PPP1R11, TGFB2, TGFB3, TGM2, TIMP1, TLR4, CRISP2, VDR, NSD2, VAMP8, SQSTM1, RGN, MAPKAPK2, ADIPOQ, ATG5, SCRN1, PRG4, NOD1, NFAT5, PRR4, PPP1R15A, SPDEF,
AATF, CHIA, HPGDS, CD207, RMDN1, MZB1, TLR8, RMDN3, SYBU, HAMP, CREBZF, NOD2, ELOVL1, BRCC3, MAP1LC3B, TLR10, SPZ1, IL33, LEAP2, PHETA1, RMDN2, TMTC3, BHLHA15, PRSS55, KIR2DS2,
DEFB4B
